Transcription factor: ZFP36 (ZFP36 zinc finger CCCH-type) (part 3 of 3)
Species: Homo sapiens
Database: TFLink, small- and large-scale evidence

Targets, continued:
ASB16, SLC3A2, CFAP69, NUP153, LRRC41, MAMDC4, AP5S1, SH2B2, PIGF, GDF11, YTHDF2, DLL3, E2F6, ZNF506, ARHGEF10L, SPIB, AK7, PAK1IP1, DCTN2, TFCP2L1, ASMTL, MTCH2, MOCS3, BRWD3, GCLC,
PRELID1, PEX3, CFAP52, ZC3H14, PEA15, IGHMBP2, MTIF3, CFLAR, UCHL3, FLYWCH1, PARP2, NSD1, SIGMAR1, JMJD8, HERPUD1, JARID2, BICD1, SEPTIN11, ZFP41, PTGIS, NOP9, CRY1, NPHP3, ZNF680, ODAD4,
MFSD8, VASP, BTBD1, ARVCF, ADIRF, ASH1L, PAPSS1, TEAD3, NDUFS5, FSTL3, CEACAM21, PDGFRB, MSL3, NAXD, RIC1, BTBD6, PARM1, NPC2, MRPL40, PRIM1, TTYH3, ATG5, DNAH1, EAPP, GABARAP,
USH1G, AKT2, COMMD2, CEP120, ATG4D, NAGLU, UNC45A, RASSF3, GTPBP1, CSK, APBA3, TTC21A, FAM8A1, STK36, ZNF473, BMPR2, SH3RF2, ARL2BP, TCTN3, HERC1, ZNRD2, G3BP2, SMARCC1, APLP1, RPS21,
MRPL17, TMEM181, VPS13C, CD248, CCL24, RINL, EPOR, KCNQ1, NTHL1, CUEDC2, PLOD1, EIF4EBP3, ESPN, MAOA, ACOT13, NYNRIN, ARSF, HIPK3, TNFRSF10C, RIPK1, RPL36, PIEZO1, PIK3CA, HBA1, RPS11,
MINPP1, PSTK, CPSF4, EEF1AKMT3, ARRB1, DNPH1, DHPS, ZNF391, TMEM175, ADHFE1, ATG10, HARS2, EI24, OMA1, TOB2, PRDX6, FDXR, PPP1R13B, TFG, TLR4, NELFA, UBE2V2, DYNC2I1, MIPOL1, RIF1,
CAMK2G, UBE2L6, SLC25A35, HINFP, MST1, ZNF697, KCTD16, NME1, KRT85, VIM, EPN1, POP5, EMC8, MMACHC, GTPBP10, MAGI1, IER2, CCL27, ZNHIT3, GSPT1, CLASRP, ZNF71, EML6, STX10, H2AZ1,
ZCWPW1, SEMA3B, BAZ2A, MYG1, ATP8B3, GEMIN6, ELF1, SYT17, AP3B1, POC1B-GALNT4, KIAA1549, TRIM38, TRMT1, GPR19, PUDP, ORC6, ARMC9, ARRDC2, PLEKHG1, AQR, SLC35E4, PGM2L1, TREX1, LIX1, AP3M2,
CDK2, SYNJ2BP, USB1, WDR25, INKA1, PLEK2, CCDC102B, MYCL, UBP1, MCMBP, RNF149, ZNF92, PHF12, DISP1, BLOC1S3, COMTD1, MIS18A, CORO1A, ZNF414, ZFYVE21, FAM53A, SYCE2, ROMO1, NANOS3, RPAP2,
EPHB1, SACK1A, ALG10B, TRIOBP, MINDY1, NUMB, TRAP1, NYAP1, PHETA1, ABCF3, TNFRSF21, PIGV, MED14, MXI1, TAF10, MCAT, RSBN1, STXBP1, MRPL10, CHD1L, ZNF490, TMEM120B, ABCB10, NSFL1C, S100A16,
PDHB, ZSCAN22, HMGN2, NCKAP1L, HBP1, NDUFAF7, ABCD4, PLEKHG2, PHYHIP, TAF11, UBL7, TIMM13, AIDA, LRCH4, KHDC4, PIGK, TUFT1, RABGGTA, AMN1, BIK, DENND4C, CEP170, PIGA, DVL3, CTNND1,
CCNH, SDHC, ADAP1, LEO1, PPP1R26, CLMP, SNX11, KIAA0319L, CRACD, DIP2A, TNFRSF9, CPSF7, PHF23, ABCB8, NLK, TEX28, ZNF469, CDAN1, MBD3, HES4, CYTH2, FBXL19, KANTR, MAPKAP1, ZNF789,
KIFC2, POGLUT1, ABCA5, KPNA4, DEK, INAFM1, HSPBAP1, PATZ1, ANKS6, UBE2H, PGD, THBS1, STAB2, KDELR3, P2RY8, TOP1, B9D1, COL13A1, CRTC3, CLCNKB, RABGAP1L, MCUB, POLDIP2, TMC8, CLIC5,
ZNF83, KRR1, PLEKHA7, HIBADH, GPCPD1, TAX1BP3, TASL, C1orf167, CYP2U1, TEC, TRMT6, NSUN2, EHMT2, EGR2, LMCD1, CCDC171, PAFAH1B2, TMEM151B, FOXD1, FANCA, AOPEP, RRS1, KLF13, LIF, LY86,
CDK1, ZNF749, RAB40B, TRPV2, RANBP9, UNG, PDCD5, APOL6, METTL15, TDP2, CHMP3, LRPPRC, MSMP, TMTC3, IFT57, DNAJC17, WDR45B, EFEMP2, GNG10, BAP1, MRPL39, STX5, CD99, TLR5, FAM43A,
PRMT5, CCDC163, PLEKHM3, CARD8, GLB1L3, TRAV13-2, HP1BP3, NXPH3, ZW10, DPH3, PRKCZ, WT1, SDSL, MRGBP, LPAR5, ARPC5L, ARL3, DNTTIP1, HEPH, IST1, C1orf54, GRN, BLOC1S2, NKAIN1, ELL,
RAB5C, HSDL2, BBS10, YAF2, USP35, INPP4A, NFATC2, NDUFB4, TNPO3, NAA30, WDR37, HCST, FARSA, CRTC2, ZNF461, ZFAND4, KIAA0513, DOHH, TMSB10, SH2B3, RND2, TMEM208, LARS1, VIPR1, TMEM169,
PALB2, NT5M, MPV17L2, ANKRD2, UBE2L3, ZNF778, SELENOK, TRAV41, HTATIP2, INTS13, RBFA, VAV1, TPM1, MAP3K9, RAD18, BPHL, TCF7L2, HMGXB3, ZNF783, MED23, LEMD2, RBM47, TAGLN2, GALNT4, CARF,
RPS6, GSTCD, THOC2, STIM1, NUFIP2, TCP11L2, RAB33B, GPR68, WDR24, TNPO2, SIPA1, RAB18, GOT2, TMEM273, TFDP1, CCDC125, RILPL2, WDR83OS, RBM10, ZNFX1, PTCD2, RPS4X, GIPC2, SCN5A, EPHB3,
ERP29, GFRA2, SCML1, WFIKKN2, ARPC2, RHBDL1, SLC7A7, CCNB3, IGF2BP3, VEZT, KIAA1586, P2RY12, ALOX5, PLCXD2, PHLDB3, EPOP, CUL7, MGAT5, TEX53, CREBZF, MTFR2, TRAPPC2L, ATN1, CC2D1A, FASTKD1,
GPSM1, SEC14L2, FAR2, DDX18, TANK, ENTREP3, HMOX2, MELK, CHI3L2, POLE2, PSMC5, IPO8, PILRB, SMIM10L2A, TRIM56, RPL18, TSFM, RASSF1, COQ10B, BBC3, MPND, INO80, VPS37D, CCDC138, EMID1,
LAMTOR4, ACVR1C, TTLL12, AMD1, ITGA4, H3C1, MASTL, MYO5A, MERTK, ACVR1, RARS1, FBXL13, IL6, SNX5, RHOC, BSG, ADO, TAF3, C19orf81, ZFP91-CNTF, ZNF343, RGL2, ANK2, CSTF1, TBC1D19,
UBXN7, LITAF, KCNB1, GAPDH, CYP4F22, CAPS2, SLC10A7, PRKCG, SLC67A1, ESAM, E2F1, RNF11, VGLL2, ESF1, DUSP19, CNPY4, CCDC24, THSD8, RSU1, SCAF1, CNN1, CDK5RAP1, PJA2, ZNF837, WDR27,
PPP2R2C, TXNDC9, SLAMF6, ENTR1, PUM2, SARAF, CNTROB, VAMP8, EMC6, ETV2, BMP7, TMEM238, LAIR1, NMT1, SNCG, TNFRSF1A, ARHGEF16, DDX1, PRADC1, TAL1, THAP8, BCKDHA, HDGFL2, RPL11, DUSP12,
TGIF2, KHDRBS3, GNB1L, ZCCHC17, KLHL26, RASAL2, MAPKAPK5, CDK13, KYAT3, NEMP2, RAB3GAP1, GAS2L1, SEC24C, CHCHD10, CDCA8, GALNS, VANGL2, NVL, REPIN1, NDUFB11, SERPINB9, FOXJ2, CD37, CFAP298, FAU,
RFLNA, SLC25A24, ZNF84, VKORC1L1, ACTN1, FITM2, GLP2R, TESMIN, ARL6IP1, NOP16, KMT2B, CUL3, TSTD1, RNF113A, DPCD, LRRC20, LSM5, BBLN, PCNX4, SBDS, SPRYD7, TMC6, AATF, RPS27A, MCF2L2,
DGKZ, FSD1, OAS1, AGO2, PDE2A, KANSL1L, PSAT1, TMEM51, CDKAL1, LZIC, DRC9, UBAP1, SLC4A3, NMUR1, SLC35C1, STX4, MORC2, APRT, KLHDC3, SYNM, DEXI, VAMP1, PRDM8, NRDC, MROH1,
CCDC88C, C19orf12, GID8, DDB2, SMC5, MOB4, PIGC, CYP2R1, PRXL2B, PHF2, VWA7, RPL12, MRPL51, ALG6, PEX14, GALNT10, RPL37A, NDUFA11, WFIKKN1, CCDC86, GSTP1, REV3L, ARMC10, NMNAT1, IMMT,
NREP, IL27, COX18, OPHN1, POLR2F, HPS4, EFHB, EBF4, SRGAP1, ZNF451, COMP, DPYSL5, BORCS7, AQP8, PFDN5, TMEM82, PSRC1, NME6, CEACAM16, MAP3K1, CREBBP, DPP9, CUEDC1, CRBN, PDE4C,
TRAF6, SPAG16, VIRMA, NSUN3, DGAT1, EMC9, FBL, LARS2, ATP2A3, TXNDC15, HAUS3, MGME1, PLEKHO2, CCSER2, TOMM34, KISS1, MTA1, ADAT2, IGLV1-36, ABTB3, RELB, TMEM141, ZNF703, CALB2, POLR3B,
FBLN7, SCRN2, TLE4, MRPS2, CTSZ, RGS2, DOK4, PDIK1L, SPG21, HID1, STH, ZSCAN18, ENAH, TBC1D14, KCNF1, NUTF2, BFAR, INTS4, CELSR2, SQSTM1, SLC25A51, LAGE3, RASSF4, PTTG1IP, FER,
GPANK1, FGFBP2, APEX1, MACROH2A1, SLBP, MISP, IRF4, RAB5IF, CFAP299, GRPEL2, MAPK8IP3, ALKBH2, NEDD4L, CSNK2B, POLR2A, IL23A, HMG20B, SPAG1, EFNB2, FAN1, CCDC42, CDC25A, SDF2L1, COMMD9, CCDC13,
EXOC5, RPS15A, SLCO4C1, ISL2, BLOC1S1, CUL9, FAM167A, RCAN1, TRGV8, SLC25A29, CES5A, OTUD7B, EMC1, ZNF891, GLS, DKK3, SLCO3A1, SLC52A3, OPRL1, TUBD1, YDJC, NR2F1, ZNF554, MRPS31, SPAG7,
CAPRIN2, TXLNG, PHKA2, LYRM1, TUBA1B, RFX2, GAL3ST1, CCDC9B, ETHE1, H2AC7, NDUFB8, TMTC2, PABPC4, SAR1B, NUF2, CALM3, SUSD3, POLR2C, MARCHF4, LACTBL1, TGDS, RNF139, C3orf38, CCNT1, NCOA6,
LYN, DNAJB5, GNB2, MTFP1, CENPW, APBA1, KBTBD4, CEACAM20, NOS3, DNM2, HNF4G, RADIL, MIER1, CXCR6, QPCTL, JRK, RNASEL, RPS2, FASTK, PHF10, ENTHD1, PRKAB2, SPATA1, ZFYVE19, GTF3C6,
MDGA1, CTDP1, PRND, TPMT, ATL3, MSI2, RNF135, MFN1, ZNF177, ZNF398, RSAD1, SLC23A1, TMEM221, BNIP2, CD83, RAVER1, MORN2, IMMP2L, ZSCAN30, RAC1, ADPRM, TMEM39A, FAM217B, TPCN1, RAB8A,
SMAD6, LCNL1, CRK, PIP5KL1, C21orf91, GUK1, P3H3, ANAPC16, SF1, CASP10, CHMP6, SFT2D3, RTN4RL2, RASL10A, POLR2D, NSG1, NCBP2AS2, ZNF138, EYA2, MOGS, WEE1, TLL2, RINT1, GPR17, ZFYVE9,
CABLES1, PSD4, HSPB6, RPL18A, ZFP36L1, ELK4, ATP8A2, JPT2, TSEN34, TMEM69, ATP6V1F, ALAD, CHRNA3, IFI27, TKT, PIGG, CFL1, THOC6, RAB12, TRAFD1, RGS5, NFKBIA, HEMGN, MRPS6, TRIM52,
TAB1, RNF26, SGCA, KCTD1, FAM86C1P, CCNC, TMEM160, EARS2, PSMD8, BTBD7, CEBPD, DCAF17, B4GALT7, CDCP2, SLC25A30, AGFG2, NEK7, UBTD1, GPLD1, PCBP4, ALKBH1, SLC29A1, SLC2A4RG, UBE2E1, FBXO44,
ZNF862, DDR1, VPS4A, DDX47, EEPD1, STK40, RAET1G, ZNF696, CLBA1, TLX2, GATC, ARHGEF1, CAGE1, ABCD3, IFT52, FBLN2, PRKAR1A, EEF1B2, UBFD1, ANAPC11, FUBP1, GALE, DOCK9, SYS1-DBNDD2, ABCA7,
NOC3L, CRLF1, PCYT1A, MARCHF5, ITGA11, ACVRL1, WDR74, TMEM125, VARS1, DYM, SFT2D1, CLN3, BAG3, PRDM11, STXBP3, SAT2, PSKH1, DIRAS3, CWF19L2, TUFM, CHMP4A, ACLY, PHF7, GNAI3, RASSF2,
CFAP53, SSC4D, EIF3J, ALG11, RAPGEF1, TFPI2, B3GALT5, SETD9, HAGH, MFSD11, SLFN5, EED, SLC14A1, ZSWIM8, ART4, CHRAC1, PURG, P4HTM, NUP85, TMEM205, APLNR, TRIM4, MRPS18A, PTPMT1, SLC25A48,
NT5E, MDH1B, SSTR3, CCDC136, FAABTP, YWHAB, PAH, TMEM59L, TRIP4, MCM4, ABTB1, NCR3, CFAP298-TCP10L, XRCC3, HMGCR, USP14, ZNF808, ZNF354A, DPH7, TCIRG1, ENKUR, DENND3, RWDD3, FAM131C, MAP2K7,
MIGA2, ATP23, MSC, IKZF4, CCT4, ARSK, ZNF653, ZDHHC17, CCDC149, SLC2A8, FAM219A, DIP2B, RGL1, ZNF324B, EXO5, MPP2, RSL24D1, FSCN1, HELB, RPLP1, MUC1, SMCO4, IL20RB, NSA2, ISOC1,
RABGAP1, ROGDI, MBLAC2, MX2, CRIPT, SLC38A5, CNN2, HJV, RNF43, SPART, UVSSA, CNTN2, ARMC7, PLB1, FOXK2, SEC13, WASF1, CRYZ, PARD6B, UBQLN2, PLEC, ATP7B, IVNS1ABP, MSTO1, THEM6,
GON7, NDUFAB1, PMM1, STT3A, NPAT, PUM3, BOD1, CLMB, MYH11, NUDT9, ITGA1, ANXA2R, OLFM1, PTP4A3, PINK1, NAA20, EIF2S2, TNRC6C, CDIPT, PDCD6, CKS1B, ZNF547, CCDC15, RGS10, TUT7,
GEMIN8, CYB561A3, PIP4K2B, HERC5, IGHA2, TCEA2, TESK2, COX17, ALYREF, MARK4, DDX10, TTC33, DYNC1LI1, DGCR2, ZNF608, KLK15, CARMIL1, HSPB1, EREG, SCAMP4, CDH24, SPINK4, CPT2, SLAMF8, TNK2,
ATXN2L, MYL12B, PGBD3, CIART, PLEKHG5, AQP10, PPP1R16B, CMPK1, ABCC3, FH, YTHDC1, MCRIP2, CMPK2, SAV1, XRN1, MSMO1, SAMM50, MCM3AP, TESPA1, LRRK1, SYN1, TUBGCP5, ABHD17B, AAMDC, NDUFB6,
VXN, LYRM4, ACTL9, GGTLC2, NOL10, TRADD, RCHY1, PEAK1, IGDCC4, ELMOD2, COPB1, TP53INP2, DNAJB2, DEGS1, INPPL1, MAP6D1, TMEM231, TAFAZZIN, MRPL50, MRPL55, TEX30, ATF6B, SLC30A3, MACC1, UEVLD,
SINHCAF, IGLV1-47, BRMS1, IER3, SP4, LPIN2, CIB1, GLRX3, RPS16, SLC33A1, MRPL16, CAP1, TUBA1C, PGAP2, ZNF236, REG4, H2BC17, SIL1, KDM8, NDUFV1, ABHD18, LLGL2, AEN, COMMD6, PRKACA,
ZNF3, ZNF14, LRRC45, VSNL1, FMNL3, NSMF, LSM14B, EIF4EBP2, SFTPC, PNKD, NDUFAF3, BAMBI, TNFSF13B, MAN2C1, FAM168A, PHGDH, ZNF487, DHDH, MIF, ISLR, CIAO3, OVOL1, IFT140, UBB, SURF4,
MDM2, LRRC32, FAM133B, SF3A1, MMP11, H2AC25, ARG2, TUBAL3, FNDC1, STX6, LRIG1, POLA2, POMT1, RGL4, CDV3, DIPK1B, NECAP2, ZCCHC8, NTF4, AUP1, SHPK, ARHGDIB, ZNF843, ZNF646, JAG1,
DENND6A, TRAJ47, C1orf105, LRMDA, LMBRD2, RAB11FIP5, TM9SF4, OGFOD2, MADCAM1, FTH1, TARBP1, ZNF710, WARS1, FUT6, ARF6, DTWD1, HSBP1L1, DCLRE1A, RGS3, MYL5, CEMP1, ZNF562, SRRT, NRARP, FYCO1,
MCL1, SEPTIN6, MANF, FOXRED1, TMEM63B, CLPTM1, PIK3AP1, TMEM139, LACTB, S1PR4, FAM229B, MAP3K3, ZNF19, PAPPA, PLEKHM1, CHST12, SETD2, PSMC3, KCNK5, PTK7, CEP164, ALG2, CDCA4, AIM2, FEM1C,
CDC20, PARL, DYNLT2, KLHL5, MC5R, E2F8, DPP7, FANCE, GADD45G, ZSWIM6, POM121C, DHRSX, B3GNT5, CAPRIN1, CSRP1, CCDC110, MYB, IL1A, COX15, SDC4, CSF3R, COPS9, CCR6, PIN1, ARFGAP1,
TRIM27, OXA1L, VEGFA, ATRN, SLC14A2, GTF3A, SERPINF2, SMYD3, ERCC6, KDM2B, GMIP, MDP1, RDH13, TMOD3, SERTAD2, SAMD10, SNAP25, C1orf232, SET, XPOT, CIAO1, CGGBP1, TRAPPC14, ST3GAL2, KLHL20,
IGLV4-60, CHCHD2, SPTAN1, ABCA8, ACTR3, ADCY7, DHX15, CALR, SH3BGR, ACADM, RAB2B, GPR183, ANP32A, GJB1, FAM13A, HGFAC, SCNN1D, GRK5, DRAM1, VSIG10L, ZHX1-C8orf76, DCAF11, DNAAF8, METTL25B, COX16,
SLC25A10, PSMC2, MRPS18C, CNIH4, FOXO6, ETS2, CSNK1G3, TSPYL2, PPM1F, ABHD4, BTF3L4, YBX2, PROSER3, CTDNEP1, CYLD, NDUFS4, MAGEB1, SNRNP27, CA7, RBM14, FBXO11, PPP3CB, TMEM101, C17orf67, ATP5MC2,
LSS, PLEKHG4, DTL, ITPRIPL2, CLU, PPM1J, SGSM2, IQCC, TRMT13, TINCR, FKBP14, HLA-DRA, PAM, PI4K2B, FIS1, NEIL2, ARFGAP2, EFNA3, ZCWPW2, CPT1C, SLC49A3, BMP1, NCEH1, ZNF593, TMPRSS4,
IGLV1-40, DPY19L1, MYL11, CRB2, TNFSF18, KCTD6, IGLV6-57, FAM78B, OTX1, CORO7, XPNPEP3, DOK7, CDC42BPA, MEGF9, SOCS2, NPFF, MAX, CSF2RB, ACIN1, ANXA3, GFOD1, CPNE8, TOGARAM1, TUT1, SIKE1,
KDM1B, ZBTB20, AP2A1, NUDT3, CHD1, NKX2-4, RAB31, QSOX2, MCRIP1, OXNAD1, GTF2A1, ENTPD6, TMEM95, PANK4, CHRNA5, KLHDC4, INTS3, JUNB, MAPKBP1, TRAF7, MSANTD3, ZZZ3, CMBL, PEDS1, TAF13,
ASXL1, MYH9, SNX8, SIRT1, CALCRL, TTLL4, DST, CROCC, IL6R, RAP2B, TMEM245, FICD, BECN1, SMIM15, FANCM, GNPTAB, MIDEAS, PABIR1, TREX2, BROX, MSN, CASP8, MNAT1, MBD2, NUP62CL,
SDC2, KIFC3, CFDP1, E2F2, CD244, KLF7, LYRM9, MYO1D, OXSM, AHNAK, EMX1, HIRA, GNG4, DIRAS1, TFAP2C, NUBPL, STRAP, CDKL4, C6orf47, RAD23B, MMUT, PHF20L1, FAM3A, FZD2, ELL2,
JOSD2, MRPL38, NTN4, CTTNBP2, COQ8A, EMC7, ANKRD26, EP400, OCLN, ZNF524, BMS1, XPO1, PARK7, CDKN1A, TRMT1L, ZBTB25, ZNF446, KLHL24, MST1R, MGA, RNF180, CDK4, CLTA, FOSL1, H2BC9,
DDX3X, GPR153, FBXL5, TECPR1, DPF2, LONP1, CIITA, SFSWAP, UBR2, KIAA0753, NPDC1, NPM1, CDC14B, PRICKLE3, TECPR2, TBC1D13, ABTB2, S100A9, NOL11, CRYM, KMT2A, RBM4B, PRIMPOL, PPP6R3, HAGHL,
DOT1L, ATP6V1G2-DDX39B, PHAF1, NPIPB2, MYC, HMHB1, TSSC4, PIP4P2, TOP2B, DUSP22, MBTD1, OR1C1, TFEB, RAP2C, CDC37, CARHSP1, SIGLEC14, SH2D5, NACA, FAIM2, TXN, ASPM, PRAM1, OTUD3, CLNS1A,
LDLRAP1, TMEM52, PPWD1, ARPIN-AP3S2, TBC1D15, SELPLG, KLF16, KIF18B, TMEM177, SCARA5, BCDIN3D, SSNA1, WDR36, KRT14, ZNF575, AFG1L, JUP, PDK2, EIF2AK3, CDNF, H2AX, GLB1, PAN2, MED18, SNX33,
ZNF322, U2AF1L4, CT62, LRRC25, CDC73, SIGLEC5, USP24, SYVN1, ITGB2, TM6SF1, LMNB1, CAT, POLG2, TLE6, ENC1, PRRC2C, KCNK1, ITSN1, EIF5B, XYLB, REPS1, CERS1, TEX48, CETN2, CRLF3,
CSTPP1, POU3F3, UAP1L1, CNNM3, CHIT1, AIFM3, DNASE1L3, PTPRU, MGRN1, MRM1, PNLIPRP1, NPLOC4, COQ2, SUOX, ESYT2, ALDH1B1, MFGE8, NSG2, LSM7, DEPDC5, VPS11, TRAK1, SLC26A9, PHAX, MOGAT2,
CHAMP1, TLN1, B2M, RFX1, C21orf58, KAT7, SGO2, STN1, PTPN7, KCNS1, AMACR, GPATCH11, SLC1A6, BICDL1, UBE4A, RNASET2, TIMM8B, CLCN2, CNDP1, CDK11A, NFIC, SEC62, DDX39A, PFN2, HYAL3,
PANX1, TRIM24, TAS1R3, AKT1S1, GNPNAT1, PQBP1, GLCCI1, DPY19L3, LAD1, SNUPN, IGSF21, SIGLEC1, PEX11G, GTF3C2, DCTN1, ATXN2, ZNF66, ZFX, USP30, RASIP1, PPM1L, MARS2, RAB11FIP3, ZFP36, IQCH,
MGAT4B, RPN1, RBM34, KLHL27, MED11, SLX9, CCDC78, RPS6KB1, SBNO2, SF3A3, RNF224, TNKS2, PPEF1, XKR9, YWHAZ, PKP4, TMEM203, EPHB2, SOCS3, ZNF148, THAP9, KCP, LCMT1, PTRHD1, CHLSN,
TRIM8, GFPT2, PPP1R3E, AMZ2, ADK, SDHAF2, TRIM68, ZFR, PWWP2A, ZNF516, WDR31, LRRC24, KIAA1191, BANF1, NOCT, HNRNPA1, RTN3, STK10, USP16, CDKL3, HINT3, TNIK, PRPF38B, OAZ2, EXOSC5,
PHIP, U2AF2, METTL14, MYO15B, PHKG2, IVD, MELTF, KLC3, FLCN, RABGEF1, H2BC4, FSCN2, STEAP1, TIMM44, ELAPOR1, CTSV, CCL25, FOXA1, MRPS33, DOLPP1, POLR2H, RAB35, HAUS7, PIBF1, RAB22A,
SDCCAG8, CYP4F3, MYOM1, TMEM248, WFDC10A, DNAJC13, LIMA1, MACO1, CLPP, MTR, SAYSD1, TMEM198, NCKAP1, COPE, ZNF227, EIF6, SRPRA, TRMT2A, PBK, GCAT, RIT1, DBN1, SOX12, HMGB1, PADI2,
NDUFS3, TMEM230, WDR62, DNASE1L1, RPL19, ACADSB, ZC3H11A, WDR3, PLEKHA3, STC2, PDE7B, NKAP, CAMK2B, UQCRH, TMA16, LCN12, PRKX, MROH5, IARS1, TRPV3, USP34, ZFP62, EEF1AKMT4-ECE2, FAM114A2, METAP1,
DNASE2, MEAK7, DELE1, NUP62, SH2D3C, CNEP1R1, SHC1, TMX4, BLOC1S6, EMG1, GXYLT1, PI4KA, WDR43, TRIM45, MED20, PDRG1, DOC2A, GFOD2, CSTB, ZSCAN31, CIB4, ENOSF1, SORT1, RBM28, CHD9,
RPP25L, IL4I1, BEAN1, ZSWIM4, DHRS3, TYROBP, ABHD14A-ACY1, TRIP10, ASB6, TRAPPC9, XPA, ANXA11, ANKRD46, SPAG8, RAD52, CAMKK1, TMIE, ARL6IP6, SIDT2, TNF, SIGLEC6, FASN, ASB1, GIMAP1, MAN1A2,
PILRA, KMT2E, SGPL1, CD247, ZNF518B, COL19A1, CNOT3, HYOU1, ATF1, PRR7, CCDC57, UPP2, GATB, UBAP2, IRF1, TMEM154, IMP4, CAPN10, PRMT2IP, TG, GRAMD1B, RAB29, PIH1D1, SRGAP3, SPG7,
THOC7, CFAP58, VWA1, MSRB3, RHOB, GAMT, RASL12, KIF3A, TRAK2, PFKL, HS3ST3A1, C2CD3, PRRT4, LTB4R2, MAFA, ZNF805, GPR108, RIPOR1, CTU2, RTN4, EMP2, SELENOF, MKRN2, ZNF768, PML,
FHOD3, CCDC93, DSTYK, MAP3K6, HTR4, PIK3CD, CYTH1, YPEL2, TRAM1, STAP2, CFAP61, GRB7, LPCAT4, DBI, PIAS4, NF1, ZNF773, TIGD5, TCEA1, NDUFAF1, NARF, AGAP3, LZTR1, PIM3, PUS1,
CUL2, VWA8, DEMA1, VPS72, LDLRAD4, HNRNPD, KANK3, MTERF1, CTNS, CCDC107, NFXL1, ARL10, ZKSCAN2, FDX1, SCAF8, DAPP1, TMEM65, TYW1B, TNPO1, TOMM5, CTDSPL, TDG, ANO6, HNRNPK, SENP6,
MTX2, ANKHD1, FAM24B, VPS37B, ZMYND19, EIF4E3, APIP, RNF166, NUMBL, HPS1, AP5Z1, CHCT1, PTER, DAAM1, PCNA, ENO1, PCBP2, HNRNPF, ERV3-1, FDX2, MARCHF6, TACR1, HMGA1, PCOLCE2, TP53,
SCYL1, PRR5, MED24, ALOXE3, NUCKS1, CBLL1, TYMP, MTMR8, FYTTD1, MEPCE, CSNK1E, CREB3L1, AURKAIP1, INCA1, SLC25A22, NCAPD2, ZFPM2, TNFRSF18, RRM2B, PPIP5K2, DIDO1, ZRSR2, RNF168, TFCP2, ERCC5,
TMEM14B, SUGT1, STXBP5L, RRP15, S100A8, UBE2V1, POGK, NOSIP, WDR82, RRP8, CEACAM1, BRD9, SNX27, ADAM10, BCKDK, ATP6V0E2, PADI4, SETD7, PSIP1, JUN, RB1CC1, F12, HJURP, NDUFV2, STRN,
PLEKHG4B, PPP1R14A, STRA6, CSTF2, EMX2, HSPB9, LDAH, KRCC1, PGGT1B, GDAP2, TMPRSS9, UBE2W, SF3B6, SHFL, ATP5ME, TBX3, FYRD1, SMNDC1, GSK3B, DCAF8, B3GALNT2, HEXIM1, STEAP1B, FGFR2, MYO1F,
MASP2, ZNF416, ANKRD13A, CIAO2B, CREB5, MND1, SETD5, NLRP6, NDUFB1, ADAMTSL4, ARPC1B, NTF3, MRPS34, KCNAB3, CACYBP, EDEM3, GCDH, SLC37A3, CCND2, BRPF1, PTDSS2, ERICH4, PTGIR, RAB30, WDR38,
GTF2H4, MGAT3, EMILIN1, VMP1, VPS26B, ZBTB26, MTO1, PAAT, PARD6A, LEFTY1, GRM1, PPP2R1A, PCBP3, LONP2, RBM39, PPARD, WDR53, HTR5A, MBD5, S1PR2, CELSR3, DCLRE1B, TSTD2, MTDH, NSUN6,
NXN, SAFB, FAM76A, TCP1, WDR5B, FASTKD3, KCTD15, SSUH2, APC, CLIC4, NME2, LXN, OSMR, TMEM43, PPTC7, CCDC106, MOV10L1, PHLDA2, RNF19A, ATG2B, ANKRD13C, CRYBG2, MED1, LOX, TACC1,
TMIGD3, RANGRF, CAPN5, CHD6, ZNF425, HSD17B11, TSN, BLVRB, PCLAF, RARA, OTUD5, ZNF561, ZNF282, SND1, BRPF3, POLDIP3, SNX20, DAND5, TRIM7, PRSS38, PLD2, MYPOP, NIBAN2, SURF2, RYK,
KATNB1, HESX1, ZNF579, RPL10A, HDAC7, TMEM18, PTPN23, AAR2, GARIN5A, SIAH2, GLE1, FAM220A, INTS15, EIF2S3, RASA1, DDI2, PNMT, MAN2B1, TOMM40, PHTF2, YIPF5, ANKS1A, AHI1, PIK3IP1, TRMT112,
SNX15, HINT1, ELOF1, MYO9B, INSIG1, KIAA1217, SRRM1, TMEM242, AKIRIN1, HIC1, FAH, EMC10, TSEN2, FHL2, WDR83, RBBP8, ZNF763, RLIM, IGHA1, DUS2, TTBK1, CPNE7, SLC25A15, LAMP1, GPR137C,
ACY1, IL18R1, HLTF, SMIM8, ZER1, MRO, OTOF, PLPP6, DORIP1, EIF2B5, ARRDC1, RHOT2, FUT1, ZMIZ1, FRMD4A, AAGAB, CFAP251, TCN2, RPL29, KLF11, ACACA, PRICKLE1, PRSS35, TMEM200B, RNPS1,
YTHDC2, BMAL2, SHOX2, CATSPERD, RALGAPB, MRPL2, MLLT3, CRNKL1, CERKL, CRYL1, C5orf34, MRPS16, PELP1, THUMPD1, TMEM134, PPP1R18, SREBF2, CITED2, MAPT, PHETA2, CPXM1, CEBPA, YTHDF3, LIPT1, TMEM256,
EPG5, CYB5D1, FAM91A1, NPC1, C1orf50, NCDN, TBC1D5, TRMO, DFFA, WRAP73, GMPR, RHBDD3, TNFRSF13B, FAM240C, OSER1, KDM3B, PLIN4, PFKFB3, CCDC121, GMFG, ZBTB34, CABP1, MTTP, MIPEP, MED22,
DLL1, FGF18, MAPRE3, AVPR2, DDX54, CACNA1A, PEDS1-UBE2V1, ZNF517, RILP, NRXN2, KLHL32, FBXO17, ZNF557, CCDC14, SNRPE, LMLN, RPL22, PLA2G4B, RAPGEF3, GPN2, RPL7A, NFE2L1, COL9A2, MESD, TBC1D22A,
ZNF384, LIG3, NGRN, PHB2, SPEF1, ARHGEF17, AMBRA1, TTC6, HSCB, TMBIM6, CDK19, BTG2, PCDHGB3, SEMA6A, PRR14, DUSP8, UCKL1, GBE1, DHCR7, FKBP7, NUP43, SRRD, ADCY4, CD24, CIB2,
PYROXD1, ANAPC13, BTAF1, LRRD1, GIT1, ARTN, ERI2, DPH6, GFER, WDR73, PDZD9, CLEC16A, SACM1L, ECT2, ZNF708, NKAIN4, ITPR1, EXD3, NFE2L3, ZNF672, TCF3, JSRP1, DENND1C, ARMH3, TRIM11,
TEDC1, HECTD3, PRDM5, DENR, TARS2, ATAD1, ZNF76, SPIRE2, KANSL3, AFF1, TUBGCP3, DGKE, ACACB, GPR20, DNAI7, ZBTB7B, TBX1, PALM, GRAMD1C, MIR1915HG, IKZF5, ZSCAN32, BRINP3, TK1, MIR9-1HG,
SNX18, TGFA, UBAC2, PIGQ, HMBS, HOXC4, PSMD13, SEMA4A, EMSY, UBE2O, DDX50, RNF2, NPC1L1, SNX14, THADA, CCNL2, PBRM1, SALL2, MYO1E, ATP5MK, STUM, MB, STOML2, TMEM161A, ZNF670,
EPB41L4B, SCYL3, PIANP, KDM1A, ZC3H7B, STAU1, SLC9A6, EIF4E, MTHFS, POLR3A, POFUT1, RBM17, CLTB, SMDT1, TTLL1, SETD1B, SMIM19, TPM2, KLF2, PDCD11, PARS2, ERGIC2, C19orf73, XPO6, TTLL5,
HSP90AA1, CCR5, MARCKSL1, MRPS14, NECTIN1, C2orf81, SAXO1, GABARAPL2, HPSE2, CMTR1, FMC1, BTRC, IQSEC1, CTSW, R3HDM4, TMEM184C, SLC12A2, LGI4, LY6E, TMEM143, HACD3, B3GALT4, RALGDS, GPKOW, TMEM92,
CSDE1, ACAD9, ADAT3, LCA5L, HYKK, CNNM2, SZT2, CDK2AP2, MAPK11, NEURL2, SPPL2A, RUBCNL, RBPMS, NECAB3, UVRAG, NF2, MEX3C, SDHB, PRRC2A, LMF2, AIFM1, CKLF, NATD1, FBXL14, TP53I3,
ADGRE1, TRIM37, FOXI3, SLC34A3, SRSF3, MDFI, ZNF747, ABHD14A, C1RL, ELL3, TXNDC2, SRPK2, PSMD9, TRIAP1, KCNIP3, BCL2L1, PGP, FAM241B, COL15A1, CPNE9, LGALS1, ARHGEF12, RAB11FIP4, NDUFV3, ZNF622,
KISS1R, AKIRIN2, SNAP23, GINS3, BRAF, TMEM135, IL17REL, RBM45, NTAN1, ADGRL1, OTUD1, SMARCA5, ACSL3, ITFG1, FAM227A, PDE8A, KCTD17, TUBGCP6, TICRR, BRSK1, SSPN, SNX19, MYADM, HSD17B2, SLA,
SEMA3G, BHLHE41, FNDC4, PIK3R4, STARD9, CST9, MCM7, C1QTNF1, NR2F2, CARS1, CCNT2, CACUL1, CDK6, ATP2B4, AGBL5, GRAMD1A, LRRC8B, MPST, RPEL1, RNF123, ETF1, EXTL2, GDF15, SBK2, ZNF79,
GSDMD, BIN3, PDCD6IP, IL9R, LONRF1, YPEL5, TIMM22, UBE2D3, TRAJ34, HLA-DOA, DIAPH2, HSPBP1, GRIN2A, LRRC27, PITPNM3, FLRT3, S100A1, EIPR1, TPRG1L, ZNF736, CCDC124, DYNC2I2, XRCC2, GRIFIN, DNAJB11,
SS18L2, DUSP4, SENP1, REEP3, RAI14, FCHSD2, ABCC12, UQCC2, FOXRED2, C19orf48P, CARD19, IRAK4, TLR1, STIP1, DAPK3, NT5DC4, SSR1, DMAC2, KCNH6, TNFRSF10D, GID4, SIK2, ZNF8, CIRSR, THYN1,
BMF, FXR2, MLST8, NDUFA10, ZBP1, IRGQ, P2RY10, MFSD6, TFB2M, CRACR2B, FCMR, STK35, FOXM1, INTS9, LGALS12, SLC22A4, ANKRD13C-DT, TRAPPC4, TTC39A, SNX29, TMEM179B
